oxo-acid-lyase activity
Escherichia coli K-12, Gene Ontology annotations

Catalysis of the cleavage of a C-C bond by other means than by hydrolysis or oxidation, of a 3-hydroxy acid.

Identifier: GO:0016833
Synonyms: oxo-acid lyase activity; oxoacid lyase activity
Parent terms: is a carbon-carbon lyase activity
Child terms with annotated genes: anthranilate synthase activity (3); isocitrate lyase activity (1); 4-amino-4-deoxychorismate lyase activity (1); (R,S)-4-hydroxy-2-oxoglutarate aldolase activity (1); 4-hydroxy-2-oxovalerate aldolase activity (1); N-acetylneuraminate lyase activity (1); chorismate lyase activity (1); citrate (pro-3S)-lyase activity (2); citryl-CoA lyase activity (1); 1,4-dihydroxy-2-naphthoyl-CoA synthase activity (1); methylisocitrate lyase activity (1); (4S)-4-hydroxy-2-oxoglutarate aldolase activity (1)
Aspect: molecular function
Evidence codes: IDA direct assay; IEA electronic annotation

Genes annotated directly (2):
- eda (KHG/KDPG aldolase): enables, IDA PMID:1339418; IDA PMID:4560498
- mhpE (4-hydroxy-2-oxovalerate aldolase): enables, IEA

Further genes annotated to more specific terms (11):
aceA citE citF menB nanA pabA pabC prpB trpD trpE ubiC
